GO term: negative regulation of lymphocyte proliferation
Species: Rattus norvegicus
Database: Gene Ontology annotations
Description: Any process that stops, prevents or reduces the rate or extent of lymphocyte proliferation.
Identifier: GO:0050672
Synonyms: down regulation of lymphocyte proliferation; down-regulation of lymphocyte proliferation; downregulation of lymphocyte proliferation
Parent terms: is a negative regulation of mononuclear cell proliferation; is a regulation of lymphocyte proliferation; is a negative regulation of lymphocyte activation
Regulates: negatively regulates lymphocyte proliferation
Child terms with annotated genes: negative regulation of B cell proliferation (21); negative regulation of T cell proliferation (80)
Aspect: biological process
Evidence codes: IDA direct assay; IEA electronic annotation; ISO sequence orthology

Genes annotated directly (7):
- Foxp3 (forkhead box P3): acts upstream of or within, ISO
- Sox11 (SRY-box transcription factor 11): involved in, IEA; ISO
- Il2 (interleukin 2): acts upstream of or within, ISO
- Il2ra (interleukin 2 receptor subunit alpha): acts upstream of or within, ISO
- Lst1 (leukocyte specific transcript 1): involved in, ISO
- Kng2 (kininogen 2): involved in, IDA PMID:16140359
- Gal (galanin and GMAP prepropeptide): involved in, IDA PMID:12119556

Further genes annotated to more specific terms (90):
Arg1, Arg2, Atm, Bmp4, Btk, Btla, Btn2a2, Casp3, Cblb, Cd24, Cd274, Cd276, Cd300a, Cd44, Cdkn2a, Ceacam1, Cebpb, Clec4g, Crtam, Ctla4, Dlg1, Dlg5, Erbb2, Fcgr2b, Foxj1,
Glmn, Gnrh1, Gpnmb, Havcr2, Ido1, Ihh, Il10, Il20rb, Il4i1, Inpp5d, Itch, Laptm5, Lgals5, Lgals9, Lilrb4, Lrrc32, Lyn, Mad1l1, Marchf7, Mir181c, Mir185, Mnda, Ndfip1, Pawr, Pdcd1lg2,
Pde5a, Peli1, Pkn1, Pla2g2a, Pla2g2d, Pla2g2f, Pla2g5, Prdm1, Prkar1a, Prnp, Ptpn11, Ptpn6, Rc3h1, Ripor2, RT1-A2, RT1-Ba, RT1-Bb, RT1-Db1, RT1-M3-1, Scgb1a1, Scrib, Sdc4, Sftpd, Shh, Slc4a2,
Spn, Tarm1, Tgfb1, Tmem131l, Tnfrsf13b, Tnfrsf14, Tnfrsf21, Twsg1, Tyrobp, Vsig4, Vsir, Vtcn1, Xcl1, Zbtb7b, Zc3h12d
